# dendrite morphogenesis

Organism: Macaca mulatta
Source: Gene Ontology annotations
Aspect: biological process
Evidence codes: IBA biological aspect of ancestor; IEA electronic annotation; ISS sequence or structural similarity

The process in which the anatomical structures of a dendrite are generated and organized.

Genes annotated directly (9):
- BTBD3 (BTB domain containing 3): involved in, IBA
- MAPK8IP2 (mitogen-activated protein kinase 8 interacting protein 2): involved in, IEA
- SDC2 (syndecan 2): involved in, IBA
- MAP2 (microtubule associated protein 2): involved in, IEA
- LRP4 (LDL receptor related protein 4): involved in, ISS
- MAP6 (microtubule associated protein 6): involved in, IBA; IEA
- ABITRAM (actin binding transcription modulator): involved in, IBA; IEA
- TMEM106B (transmembrane protein 106B): involved in, IBA; IEA
- BLOC1S6 (biogenesis of lysosomal organelles complex 1 subunit 6): involved in, IEA

Further genes annotated to more specific terms (15):
CDC42, CHRNA7, CTNND2, DLG4, DOCK10, EPHB1, EPHB3, PHACTR1, PTN, SHANK1, SHANK3, TAOK2, WASL, WNT7A, ZNF365

Identifier: GO:0048813
Parent terms: is a neuron projection morphogenesis; part of dendrite development; part of cell morphogenesis involved in neuron differentiation
Child terms with annotated genes: dendritic spine morphogenesis (11); dendrite arborization (5); basal dendrite morphogenesis (1)
